Phenotype: mitotic nondisjunction
Species: Mus musculus
Database: Mouse Genome Informatics, Mammalian Phenotype annotations of single-gene genotypes
Description: failure of sister-chromatids to separate to the cell poles at anaphase
Identifier: MP:0009567
Parent terms: is a abnormal mitosis

Genes whose perturbation gives this phenotype (1):
- Hnrnpa3 (heterogeneous nuclear ribonucleoprotein A3): Hnrnpa3<em1Ionsz>/Hnrnpa3<em1Ionsz> PMID:32321712
